# pulmonary vein

Organism: Homo sapiens
Source: Harmonizome dataset TISSUES Text-mining Tissue Protein Expression Evidence Scores
Set type: tissue
Association: protein-tissue associations from automated text-mining of biomedical literature
Measurement: association by text-mining

A vein that carries oxygenated blood from the lungs to the left atrium of the heart. (BRENDA Tissue and Enzyme Source Ontology, BTO_0001799)

Genes (165):
PCLAF, FOXF1, AHSP, COLQ, HCN4, C18orf54, NPPA, TNNT2, RASL11B, SEMA3D, KNG1, NKX2-5, TBX18, GRINA, EQTN, CRP, ACE, FOXO4, KCNJ4, DOCK6, PDSS1, CAVIN3, ACHE, GJA5, STX8,
CYSLTR2, TH, BMS1, OR10R2, PITX2, PGRMC1, EDN1, ADAMTSL3, ACVRL1, FICD, COL15A1, CHAT, PAAF1, DERA, ITGA2, RGS18, CIC, GJA1, GUCY2C, NPR1, TNNI3, USH1G, TBX1, RALA, PRKAG2,
IGLV5-52, GAP43, BMPR2, MESP2, B3GAT1, VWF, MATN2, CALCA, COL6A2, FOXL1, ADD3, PDPN, SELP, SHOX2, INSC, NOTCH1, SLC38A4, HCN2, TAC1, PPP1R12A, SEMA3E, UST, PGF, IL6, LEFTY1,
SERPINC1, MYL2, ANKRD1, ADO, COPA, SLC22A8, ETV3, KCNJ2, REXO2, OPN3, NPPB, KCNA5, PLXND1, EDNRA, CXXC5, NEFM, NUTM1, MALL, MYH6, PSMD4, PPM1D, OR10K1, NCOA1, ALB, FUT2,
TWIST2, MESP1, SYP, HINT1, NEDD9, JPT1, ARHGEF16, KCNJ13, EFNB2, ENO2, ADRA1D, SOD2, FGD1, BLVRA, SLC8A1, ITGA2B, MB, GPR17, MPO, MASP1, MAPT, AVP, IGLV2-14, ESM1, ADRA2C,
BMP5, BRD4, ABCA3, REN, ISL1, TRPC6, EDNRB, MYH7, DCT, NANP, CYP20A1, OR10T2, TEK, SLC35B2, SEMA6C, ACOT7, RHOA, CYP27A1, MRI1, IGLV2-8, TRPV2, NRP1, MYBPC3, NAA10, DHCR7,
RRAS, VIP, LRBA, F2, ACSL1, SIX2, FOXC2, PDGFRA, TRPC5, PTGER4, TTR, IDS, SERPINF2, DAND5, LMNB1
